microRNA set: positive regulation of vascular associated smooth muscle cell dedifferentiation (GO:1905176)
Species: Mus musculus
Database: miEAA, GO Annotations indirect mature

microRNAs (2):
mmu-miR-150-5p, mmu-miR-31-5p
